mitotic DNA replication preinitiation complex assembly
Drosophila melanogaster, Gene Ontology annotations

Any DNA replication preinitiation complex assembly that is involved in mitotic cell cycle.

Identifier: GO:1902977
Synonyms: DNA replication preinitiation complex formation involved in mitotic cell cycle; pre-IC complex assembly involved in mitotic cell cycle
Parent terms: is a DNA replication preinitiation complex assembly; is a mitotic cell cycle process; part of mitotic DNA replication
Aspect: biological process
Evidence codes: IBA biological aspect of ancestor

Genes annotated directly (1):
- Cdc45 (Cell division cycle 45): involved in, IBA
